# nephric duct morphogenesis (GO:0072178)

Organism: Homo sapiens
Source: miEAA, GO Annotations indirect mature

microRNAs (11):
hsa-miR-1-3p hsa-miR-10b-5p hsa-miR-132-3p hsa-miR-141-3p hsa-miR-200a-3p hsa-miR-24-3p hsa-miR-27a-3p hsa-miR-29b-3p hsa-miR-302c-5p hsa-miR-552-5p hsa-miR-92a-3p
